# short-chain fatty acid metabolic process

Organism: Rattus norvegicus
Source: Gene Ontology annotations
Aspect: biological process
Evidence codes: IEA electronic annotation; ISO sequence orthology; ISS sequence or structural similarity

The chemical reactions and pathways involving a short-chain fatty acid. A short-chain fatty acid has an aliphatic tail containing fewer than 6 carbons.

Genes annotated directly (3):
- Acot9 (acyl-CoA thioesterase 9): involved in, ISO
- Crat (carnitine O-acetyltransferase): involved in, ISS; IEA; ISO
- Acot4 (acyl-CoA thioesterase 4): involved in, IEA; ISO

Further genes annotated to more specific terms (12):
Acads, Acss1, Acss2, Ces1a, Ces1c, Ces1d, Ces1dl1, Ces1e, Ces1f, Cesl1, Oxsm, Phyh

Identifier: GO:0046459
Synonyms: short-chain fatty acid metabolism
Parent terms: is a fatty acid metabolic process
Child terms with annotated genes: propionate metabolic process (2); butyrate metabolic process (1); short-chain fatty acid catabolic process (9); short-chain fatty acid biosynthetic process (3)
